steroid hormone receptor signaling pathway
Homo sapiens, Gene Ontology annotations

The series of molecular signals mediated by a steroid hormone binding to a receptor.

Identifier: GO:0043401
Synonyms: steroid hormone mediated signalling; steroid hormone-mediated signaling pathway
Parent terms: is a hormone-mediated signaling pathway; part of cellular response to steroid hormone stimulus
Child terms with annotated genes: nuclear receptor-mediated steroid hormone signaling pathway (74)
Aspect: biological process
Evidence codes: IBA biological aspect of ancestor; IC inferred by curator; IDA direct assay; IEA electronic annotation; IMP mutant phenotype

Genes annotated directly (6):
- OR51E2 (olfactory receptor family 51 subfamily E member 2): involved in, IDA PMID:19389702
- PGR (progesterone receptor): involved in, IEA
- ZDHHC7 (zDHHC palmitoyltransferase 7): involved in, IMP PMID:22031296
- GPER1 (G protein-coupled estrogen receptor 1): involved in, IDA PMID:19931550
- ESR1 (estrogen receptor 1): involved in, IMP PMID:16645038; IC PMID:22031296; IEA
- ABHD2 (abhydrolase domain containing 2, acylglycerol lipase): involved in, IDA PMID:26989199; IBA

Further genes annotated to more specific terms (68):
AR C1orf116 CALCOCO1 CALR CCDC62 CST11 DAXX DDX17 DDX5 DDX54 DEFA1 DEFA3 EFCAB6 EGLN2 ESR2 ESRRA ESRRB ESRRG HDAC2 JAK2 KDM3A KDM4C MED1 NCOA1 NCOA4
NEDD4 NKX3-1 NR1D1 NR2C1 NR2E1 NR2E3 NR3C1 NR3C2 NR4A3 PADI2 PAQR7 PAQR8 PARK7 PDE3A PGRMC2 PHB1 PLPP1 PMEPA1 POU4F2 PPARA PPARD PPARGC1B RBFOX2 RHOXF1 RNF14
RWDD1 RXRA RXRB RXRG SAFB SCGB2A1 SCGB2A2 SRC TADA3 TMF1 TRERF1 TRIP4 UBE3A UBR5 VDR WBP2 YWHAH ZMIZ1
